Organism: Homo sapiens
Source: DisGeNET, all sources
Class: Disease or Syndrome

Score 0.1 to 0.3 (1):
- GRIN2B (glutamate ionotropic receptor NMDA type subunit 2B)

Score below 0.1, mostly text-mined (12):
- FLG (filaggrin)
- HLA-DRB1 (major histocompatibility complex, class II, DR beta 1)
- IL5 (interleukin 5)
- LYZ (lysozyme)
- MPI (mannose phosphate isomerase)
- PMM2 (phosphomannomutase 2)
- PTGDS (prostaglandin D2 synthase)
- TLR4 (toll like receptor 4)
- TPT1 (tumor protein, translationally-controlled 1)
- TMEM11 (transmembrane protein 11)
- ZNF652 (zinc finger protein 652)
- RBM45 (RNA binding motif protein 45)

Disease: Allergy to eggs
UMLS: C0559469
